Organism: Mus musculus
Source: miEAA, GO Annotations indirect mature

microRNAs (29):
- mmu-miR-101b-3p
- mmu-miR-138-5p
- mmu-miR-144-3p
- mmu-miR-146b-5p
- mmu-miR-195a-5p
- mmu-miR-199a-5p
- mmu-miR-200a-3p
- mmu-miR-204-5p
- mmu-miR-217-5p
- mmu-miR-22-3p
- mmu-miR-24-3p
- mmu-miR-26a-5p
- mmu-miR-291b-3p
- mmu-miR-29b-3p
- mmu-miR-324-3p
- mmu-miR-335-3p
- mmu-miR-335-5p
- mmu-miR-340-5p
- mmu-miR-34a-5p
- mmu-miR-34b-5p
- mmu-miR-350-3p
- mmu-miR-425-5p
- mmu-miR-451a
- mmu-miR-541-5p
- mmu-miR-669f-3p
- mmu-miR-7b-5p
- mmu-miR-875-5p
- mmu-miR-9-5p
- mmu-miR-96-3p

microRNA set: fatty acid homeostasis (GO:0055089)
